H1-4 (Homo sapiens): relations recorded in MSigDB transcription factor motif sets

H1-4 has its expression controlled by DDIT3; FOXA1; GFI1.